IgA immunoglobulin complex
Homo sapiens, Gene Ontology annotations

A protein complex composed of two identical immunoglobulin heavy chains of the IgA isotype and two identical immunoglobulin light chains, held together by disulfide bonds, and sometimes complexed with J chain or J chain and secretory component. An IgA immunoglobulin complex may be embedded in the plasma membrane or present in the extracellular space, in mucosal areas or other tissues, or circulating in the blood or lymph.

Identifier: GO:0071745
Parent terms: is a immunoglobulin complex
Child terms with annotated genes: IgA immunoglobulin complex, circulating (5)
Aspect: cellular component
Evidence codes: NAS non-traceable author statement

Genes annotated directly (7):
- IGHA1 (immunoglobulin heavy constant alpha 1): part of, NAS PMID:20176268
- IGHA2 (immunoglobulin heavy constant alpha 2 (A2m marker)): part of, NAS PMID:20176268
- IGKC (immunoglobulin kappa constant): part of, NAS PMID:20176268
- IGLC1 (immunoglobulin lambda constant 1): part of, NAS PMID:20176268
- IGLC3 (immunoglobulin lambda constant 3 (Kern-Oz+ marker)): part of, NAS PMID:20176268
- IGLC6 (immunoglobulin lambda constant 6): part of, NAS PMID:20176268
- IGLC7 (immunoglobulin lambda constant 7): part of, NAS PMID:20176268

Further genes annotated to more specific terms (3):
IGKV3-20 JCHAIN PIGR
